Gene set: CCK-81 (part 1 of 2)
Species: Homo sapiens
Database: Harmonizome dataset COSMIC Cell Line Gene Mutation Profiles
Description: cell line derived from large_intestine (Cancer Cell Line Encyclopedia)
Set type: cell line
Association: gene-cell line associations by mutation of gene in cell line
Measurement: gene mutation by data aggregation

Genes (3369):
KIAA1217, CCL28, ZNF692, RIPK4, MTG1, TROAP, IGFN1, COPB2, DLG2, TRPC4, SMG1, TRIP4, UTP14A, DDHD1, FRAS1, TAF15, PCDHAC1, SLC16A11, TTN, CD55, DHDH, KDM5A, NLRP11, RASA1, IL20RA,
TCEAL6, FAM182A, RBAK, NUTM2D, CDAN1, GPR108, EPHA5, XPO4, GNAI2, SF1, SLC6A15, AARS1, TMPO, FAM171B, KRT13, COMMD6, COL7A1, NSD1, RNF213, GPR75, PRKCE, ERMN, NADSYN1, NF2, FBN3,
RABL6, OR10K2, DHX38, FHIP1B, UBR1, TICAM1, DNAJC6, MAST4, FAM110C, PWWP2A, NFX1, FBXW7, MED20, WDR90, RCOR2, GLI1, WBP1, SREK1, IL17B, THAP3, STXBP5, MYLK, GALNTL6, ZNF687, CYP2C9,
FZD9, KDM4A, SALL2, CCSER2, CNBD1, EPRS1, KY, ODF2L, CSMD3, TMEM63C, RECQL, ERC1, PCYT2, ZC3H7B, SPATA31F1, SLC26A3, AKAP11, TXNDC15, ITPKB, ZNF441, CDCA4, CDC45, KLHL20, ASPSCR1, NLRC3,
AP5Z1, EIF3M, PLCD1, AMZ2, FAT2, DCHS2, PFKP, ORC1, MRPL37, PPP1R3F, UBLCP1, NECTIN4, PITPNM2, KCNT1, RAD23A, ZNF512B, KIF5B, RGS3, ATXN2L, EDA2R, SCGB1D2, RPS7, EPB41L2, ADAM30, FAM76A,
SEC16A, FHL5, ISM1, CSE1L, NIT1, NIBAN1, TBC1D8, KCNJ8, ANHX, NRG3, C1QC, PNKP, CRIM1, FUS, ACAD10, NANOG, NEU1, PPFIA4, DLC1, TCF12, UTP25, TOX, MYH3, FARP1, WHAMM,
LIPG, HSPA1L, GNRH2, KLC1, GLI2, A2ML1, TIAL1, ZNF536, LYSMD1, PIGQ, TRIM71, NCAPD3, SLC36A2, SPTLC3, SRPK1, ABCC8, ANK2, WDFY4, PIEZO2, OR8K1, RUVBL1, ZC3H3, NACC1, ACTG2, C7,
CAMK4, PCNT, FN3KRP, OR4N2, HEATR1, OPN1LW, TBX22, PGBD1, AOC3, PIK3CG, ACSL4, SPTBN1, PPM1B, TUBGCP2, OSTF1, ZNF106, YBX3, PIGG, SLC34A1, ZNF423, PRAG1, ASPM, BLTP1, OLFM4, SNX32,
FAM149B1, FGGY, SAMD9L, FAM3D, TRAF3, PSMC5, SALL4, NR6A1, SPARCL1, TAF1L, JAK1, KRT82, AFG3L2, MMP17, RETREG2, CUX1, PPP1R13B, TOMM40, CCM2, ADGRD2, EPHA4, WDR87, ZNF788P, GPR15, PREX1,
FGF13, KCNQ2, GPRASP2, IGHMBP2, TMC6, GRM2, FRYL, PPFIA2, ITGAE, NOL11, SNTG2, MAGIX, KCNMA1, RGS7, PPP1R12C, RHOQ, GBP4, LPO, ACER3, PDZD2, IARS1, PLSCR1, ADGRV1, B4GALNT1, TMEM184C,
GRIN2A, TRMT1, CDC73, ADAM2, ADSS1, RDH5, USP34, GRIK2, APOBEC3F, OR8B8, MRPL34, TRPV2, FMN2, NALF2, PCMTD1, KRT86, UBTF, TAFA2, CYP4F2, NUP50, B3GNT2, G6PD, ADGB, SYTL5, ADGRL1,
GJA4, TEKTL1, MYO10, SYTL3, IRAK2, HSPH1, WDR70, MYPN, FOXP1, PCBP1, PIEZO1, ABCA13, TAF1B, PLXNA4, PCDHA3, OR4K1, GOLGA4, KIF13B, TNXB, CATSPERT, ALDH1L2, ECPAS, MERTK, NFATC1, OPCML,
B3GNT9, NWD1, NLRP5, MEP1B, LRRC43, TUBA3E, CALR, COL6A2, ITM2A, ZDHHC11, RERE, ITGA6, CIC, MFSD6, DOP1B, TUBB8, POU2F2, JUP, TGFBR3, CCT4, ARID5B, MAP1B, MRPL11, BCCIP, DAB2IP,
MMP27, EIF4A1, FLNB, NKRF, SMAD6, CAMK2A, ECI1, MMP3, TMEM121B, MST1, ELK4, DENND5A, GGNBP2, ANKRD36, PTTG1, IRS4, CEP295, TNNI3K, SLAMF7, ZAP70, SV2C, NCS1, GLIPR1L1, RB1, SLC35B3,
JMJD1C, CRYL1, ATP2B2, OR13H1, NFRKB, INHA, WNK4, POU5F1B, RCOR1, TERF1, OR9Q1, KCNA7, SON, SOX9, SEMA4D, CBFA2T3, RPTOR, KCNC1, FCGR2A, DLL1, H1-8, HERC2, DMBT1, CGB5, PUDP,
WNK1, NDUFS2, CCDC25, SMC1B, HHIP, MAP2K7, ECHS1, LRRC47, AS3MT, LATS2, SLC26A8, COL6A1, RALGPS1, SOX6, PRODH2, SNX14, NGRN, DCAF16, MSI2, TBX19, COL21A1, ERMAP, GLDC, RIPOR2, ARHGAP33,
HIF1AN, LAMP2, KRT32, OXR1, MYO1C, KL, UBE2O, LRRC4B, CDH17, NR4A2, SNAP47, FHOD3, DNAH1, WARS1, ERBB4, PRDM7, SEMA3D, GOLM1, MYH6, PCDHB13, FGF12, TANC1, NTRK3, GTPBP4, IREB2,
IDH3A, DOP1A, ITGB1, XIAP, YTHDF1, PFKFB1, SLC38A12, USP4, CKAP5, ABHD14A, SCN4A, INTS1, IL1R2, LRP5, MSH4, CFAP43, NBPF10, MAGED1, PNMA5, SNAPC4, DOCK8, LRRFIP1, PTCHD4, MOCOS, DDX42,
RAD23B, PGBD2, PI4KA, AGRN, FAM149A, CDC42BPA, SPATA2L, RINL, MYO5A, CRHR1, CETN3, NOSIP, MDH2, CNTNAP5, OBP2B, ZNF142, FSTL1, TRPC5, UCP2, SBF1, ZFYVE16, DYNC1H1, RGL2, OXNAD1, HAUS4,
ZYG11A, CTNNA3, KCNH2, TOPBP1, RNF103, FAHD2B, LRCH1, MXRA8, ZSCAN2, LHFPL2, TCTN2, RBPJL, RALGAPA1, TPR, CILP2, TFAP2D, TEKT3, TF, API5, SRCIN1, ASH1L, UBE3D, DDX60L, BMS1, TET2,
EIF5B, CFAP46, ABCA1, ZNF646, RHOXF1, NOP58, PLD5, FIGNL1, OGA, ANO5, NPC1L1, SLC16A1, OR5J2, MTA1, PPIL2, IL18RAP, CDH2, DMXL1, ASIC1, SV2A, VWDE, DNAH8, PKHD1L1, FTL, ALPI,
EIF4G3, PLEKHA7, MLPH, DNM1, CNOT1, ALG3, SNX29P1, MARCHF7, TLK2, APOBEC3C, ARMC6, SPEN, PAK3, CNOT2, MYO9B, BIRC6, KLHL12, CTCF, TBX1, RBM47, TSPAN12, RBL1, NHSL1, SCML2, NRXN2,
TRIM68, GNG2, ARHGEF4, PRICKLE2, OBSCN, RELB, SNX6, EIF4E2, ADGRD1, NDOR1, SHC4, LYST, MYO7B, KIAA0232, KRT12, DNAJC1, ZNF92, DMRTC2, MAGEB6, TRPM4, MMP16, SLC39A5, COL9A3, MDM4, ANO1,
RHOBTB1, NYAP2, PCDHB11, ADGRG6, KIR2DL4, MAGEA3, AMY2B, CDC37L1, PRTG, CANT1, PCSK7, KCNB2, EML6, CACNA1B, PF4, FBXL7, FBXO10, BDP1, ARFGEF3, FRMD3, DCUN1D3, ZNF506, EPHA3, IL17RA, MTA2,
MLLT10, PRRC2B, SYCP1, RNF123, OTUD4, SNX29P2, GSK3A, TRIO, ATF6, ALAS1, KDM3A, PLXNB3, CNGA4, TNRC6C, MEGF11, GDF5, ISM2, ITFG2, SRP14, MRTFA, DENND2B, PPP5C, RIMS2, CCNB1, TENT4B,
DMRT3, PRRC1, SPHKAP, GLB1, HIPK1, ABCA10, OLFML3, CAD, PRSS38, NLRP13, SH2D3A, MYL6, AXIN2, RBM10, VPS52, DET1, PWP2, ERI1, MCM2, PARVA, STAT5A, CFAP251, TSHZ2, ARHGAP35, AURKAIP1,
MACC1, LRRC66, NSG1, GARNL3, ARHGEF26, MSR1, TRAK1, FSTL5, PLCH2, TOLLIP, SLC26A5, SLC35D1, PER2, CXXC5, DPH5, CA14, TNRC6A, ZACN, SRCAP, TBL1XR1, ACIN1, PHF8, CLDN22, HHIPL2, BMPR1A,
PTPN21, BTNL9, MARF1, ZBTB32, PDGFD, THSD7A, MMP20, CHD4, UBE2A, MMUT, CYP1A1, HEXB, ESRP1, TNK2, AFF4, SSRP1, LTB, PKD1L3, COG4, DBF4, MON2, ATP10B, PLCG2, ARHGAP8, LTB4R2,
BTBD9, CHRFAM7A, FCGBP, SLC30A3, QRICH2, FER, ALKBH3, ZBTB10, DYRK1A, MSH2, ANPEP, MGST1, ECHDC1, TFF2, BAHCC1, QPRT, METTL21A, OR6P1, DDX60, KLHL41, SCRN3, DCLK1, PUS7L, CNOT6, MUC16,
SCN8A, NEU3, SCARB2, TBC1D2, ACTB, EPHB4, BRCA2, OR51A4, FKBP1A, ZNF251, DDHD2, RRP1B, DHRS9, OTUD7B, ASPG, EPS8L1, PRUNE2, TYK2, ACKR3, HYDIN, PAPSS1, PCBP4, NUP88, URB1, HK3,
NEXMIF, GRIA4, DAPP1, DOCK7, SORT1, FOXL1, AMHR2, UNG, KRT18, NSUN5P2, MAP9, SLC12A3, ATP5PD, KDR, TRAPPC9, SLFN12, FAT4, FLNA, FUBP3, MAPK13, FOLH1, BRPF1, MROH1, B3GNT5, KBTBD4,
PCDHGB6, SGSM2, TMEFF1, PPIG, LRGUK, ZDHHC8, LRRC23, RUFY2, KLK11, ARL13B, ZBTB12, HSPE1, MYBL1, PCDH10, KIF14, SNAPC2, CNOT4, ADSS2, IRX1, DACH1, PHYHD1, PRKAR1B, COIL, AGO2, BUD31,
MBD6, GOLGA6C, EPHA2, SLC22A24, COL14A1, BUB3, TOB1, CRYBG3, ENTREP2, MUC17, AZIN1, CFAP45, EXOSC9, SNAPC3, CREBBP, TOPORS, PLEC, LY6E, KRT16, TTLL12, SCNN1G, TOMM34, WWP1, CA12, SLC35A1,
RUVBL2, ZNF521, OBP2A, KCMF1, SORL1, MAP4K4, AVIL, UPK1A, KIR3DL3, BGN, MAPKAPK2, CPA1, TTYH2, CHST10, RBM15B, KCNQ3, ZBTB18, SLC25A10, TMPRSS5, SSH2, TNPO2, MESP1, CACNA2D3, UCHL5, RBM19,
BRAT1, SNAI2, NCKAP1, IARS2, MRPL4, TYMP, DUS3L, SGCD, SLC25A25, SLC26A1, LPAR2, DNASE1L2, TRAF7, LRRK2, ESPL1, ZWILCH, ZMYM1, CARMIL3, ZNF212, WDR83, DHDDS, MYO7A, KIRREL1, GREB1L, CELSR3,
KLC3, DDX19A, ZMYM2, KPNA3, GPR183, CEP170B, TSSK1B, ARHGAP29, HSD17B2, FAT1, OR2T2, SPRED2, DDX43, SLC9A2, NFE2L3, PLXNB2, PEG3, SULT1C2, CCT3, REC8, COL4A1, PAQR8, PTK2B, RIC1, EHD3,
TCP1, PPP1R14B, DPH7, GDF10, KLHDC1, MAN1C1, PLEKHH2, CENPT, EHMT1, XAGE3, WNK2, PEX1, IRF1, ZFHX2, CUX2, OSBPL1A, PSEN2, OCLM, MCOLN1, PDZD4, FCRLA, HECW1, DIP2C, AKAP6, SDHA,
TUBGCP3, COL17A1, NCKAP5, ZNF420, PIP5K1C, CNTNAP4, MAP3K1, IGSF10, FUT7, HARS1, CALHM1, NEB, PTDSS1, SNTB1, PRICKLE3, GNL3, ZNF891, FZD8, P4HA2, SYT15, SLC6A6, PPP2R5D, LCOR, TYRP1, CRLF1,
SPATA17, ZNF329, PDLIM5, RAD1, PCDHGA5, PGLYRP4, CD164, CBR3, PNISR, MAN1A1, ZNF211, FNIP1, ZNF233, TJP2, KIF6, SNX15, PDS5B, SLC5A2, SLCO1B7, GGA1, IGF2R, PHLPP1, PIGR, ZNF700, ZNF682,
RECQL4, MIER2, EPHB2, PGBD3, CRNN, APLNR, BAP1, STRC, DNASE2, AGBL4, NCAPH, NDST2, RGS11, MORC2, MRPS15, INPP5F, FPGT, CREB3L4, RGS18, TTLL5, DHX33, ATRX, RNF20, LRFN4, ERCC2,
SLC35G2, SCUBE1, CERS4, PLEKHG5, PIK3CA, CALU, UBAP2, INSR, SPON1, PYY, RHCG, PTPA, COX6A1, IL15RA, ZNF729, TSGA10, SUPT16H, PACRGL, ZFP36L2, TGFBRAP1, PLIN1, BTBD7, SFRP2, CCNJ, UNC5D,
CHIT1, NUBP2, FER1L6, TFG, TARBP2, DDB1, NFIA, ITPR1, COPA, ST8SIA6, CFHR3, TMED1, OR2T4, MLXIP, TTBK1, HTR3C, ACTL6B, RBM3, PCDHA6, DEXI, ANKLE1, PAGE1, CACNA2D1, RFC1, SGK3,
ENTPD7, ANGPTL2, ITIH6, ZNF737, GRIN2B, RAPGEF2, ACADM, AKIP1, ZNF18, FNDC4, CDH5, RIMBP2, DNAH6, EMC9, DLGAP4, TCEANC, TNN, ZNF628, ITPRIPL2, WDFY3, DACH2, KATNA1, LRRC63, LACTB2, LILRA6,
OR4C15, AFF2, FLT4, GPR137B, CYP26A1, PIK3C2B, KAT6A, NAA16, LTBP1, KMT2A, NRXN1, WASF3, GUCY2C, CBLB, XIRP2, PNPLA6, LFNG, HCFC1R1, HOXD11, IL1RAPL1, KLHL13, MFN2, PCDHB1, RTL9, MYH7B,
SPP2, TPCN2, EVI2B, NLRP14, KCNH8, GALR2, BANK1, TBC1D19, HSF2, SERPINI1, SAXO2, XCL1, IKBKE, ACVR1, UIMC1, CLK3, NCDN, NUP155, KCNA6, RASGRF1, ARFIP2, HDAC5, CDADC1, SEL1L2, SEC61A1,
CAGE1, PLA2G4C, DUSP22, MDC1, SP3, WDR72, TBC1D10B, MAMDC2, CHRD, ZNF618, CKAP4, MTHFD1L, LMOD2, ST18, VPS54, FXR1, ZNF200, THAP2, GON4L, SNAP91, SLC7A2, GPAM, TSPYL2, PHF3, EPS15L1,
LPAR3, DUSP16, ZSWIM4, ZNF275, RLIM, CFAP74, USH1C, SCN9A, IQCN, GBP5, ATOSB, S100A4, LMNA, PTPRA, RHOD, APBB2, FAF2, SUPT3H, FOXP4, SLAMF1, CDK14, IQCB1, FOXA3, RCSD1, ARHGEF17,
ZNF341, ANKFY1, KDM5B, LRRC8D, TFEC, MAPRE2, PCDHA9, SEC24C, KIF15, IK, MKNK1, SERPINB1, FAM90A1, ATP6V1B2, TBC1D31, AOX1, TIA1, PIGZ, AURKC, CRB2, ADAMTS17, P2RX1, GNAT2, LIFR, ERBB2,
ACTN2, CTNNB1, EXOC4, SLC2A4, PRDM13, COL8A2, SLC25A1, MRPL44, GLMN, MICAL2, MECP2, H2AJ, SLIT1, RPS6KA4, SLC2A7, NOS2, CIT, PRPF6, SF3B3, ABCA6, NOSTRIN, DISP1, DVL2, SKOR1, RAPGEF5,
STT3A, CHCHD10, TIPARP, ATP1A2, TBCC, PLA2G12B, ATP10D, RIF1, PLPPR4, DAAM1, CDH18, SEC31B, ZSCAN29, PRSS54, PAXIP1, DAPK1, LPIN1, TUBB6, MYBPC1, MYOF, IL24, RRAS, UTP20, ARAP3, ANKAR,
ADGRG1, AEBP1, VWA2, SEMA4A, A4GNT, THBS2, UNC13B, ANKH, CCDC191, PKN2, ITGB4, SMARCA4, S1PR2, KIAA0319, PIKFYVE, MGAT5B, ELAPOR1, COL5A1, CEP152, MED25, LRRC49, ZER1, ITGA1, DNMBP, BAZ2A,
ADAM7, WDR81, KCND2, OR51B6, SPATA20, PEX6, VWF, HJV, MAST1, IGSF22, CHEK2, SLC30A9, ADAMTSL2, RAP1B, ARSK, PROCA1, INO80D, XPNPEP2, DGAT2L7P, NXPE4, PIGX, COL15A1, BMP2KL, RTN4, LZTS3,
AGPAT5, ABHD12, ETS1, MEIS2, CDH8, EGFLAM, TNR, RYR2, RP1L1, ZNF267, TTLL13, ZNF84, ILF2, IFNGR1, ELP1, STAG3, PHF20, OTOP2, HAUS6, HOXC8, PPP1R9A, HNF1A, ACAP1, PDSS1, SPATA18,
EML2, CLUL1, HTRA4, OR7G3, DEGS1, LAMA5, WAPL, CILP, RACGAP1, SLC30A2, USP5, SETDB2, SVIL, IQCF1, TBX3, SLC25A36, ELMO3, ABCA9, IVNS1ABP, DCP1A, XRCC5, HSD17B12, CDKAL1, MMP12, ZNF613,
TMED10, RNF111, KIF17, ESX1, MMP25, JPH1, KLHL26, MAP7D1, PRKCA, MS4A6E, CNGB1, SSR3, CFH, OR1J4, ZNF14, FERMT2, PAOX, ATP7A, FOXC2, CLEC10A, SEC24A, ANP32CP, TAPBPL, RAI14, MVD,
CNEP1R1, ELAVL3, RNF4, TSC2, N4BP2, SALL1, ADGRA1, IRX6, UST, SLC2A1, ARL5B, KRT75, CAVIN4, MACF1, RXFP3, MTSS2, COL4A6, RBM12B-AS1, MTOR, DNAH12, ZNF165, LCE1A, RCC2, EML4, PRDM2,
ZNF395, MYT1, AGFG2, SFSWAP, KIFC1, TXLNG, XIRP1, ANKK1, KIF3C, FHAD1, FAM53A, FRMD5, RBBP6, CALD1, HMGCR, ZNF75D, PTPRF, MINAR1, USP19, TRIM48, PLEKHG3, CHD3, GM2A, DNAH2, TTF2,
CHD7, TEK, AFF1, RIPK2, MED15, DOHH, ZNF534, NUP93, HSPA8, ARMCX5, SNAPC5, ZNF621, CACNA1S, ZNF514, UBASH3A, CYP20A1, H3C6, LOXL2, RSPH4A, ERC2, CD80, NOP56, TRAF3IP2, SAP130, BCAP31,
OR2B11, SYNE2, VAV2, SH3BP2, ADGRE3, GIT1, RNF208, GARRE1, SWAP70, DOCK4, ZNF169, CST1, FAT3, CEP78, FDXR, PLPP6, HSD17B4, GIT2, NFKB1, TSPOAP1, CLTC, LRP4, ZBTB40, NCBP1, CEACAM16,
DNAH9, EPHX1, OR1C1, TCF7L2, CACNG6, ANP32D, XRN2, COMMD7, SPRYD3, AREL1, XYLT2, POR, SYNJ2, BCAR1, ELAPOR2, KIR3DX1, SERINC1, MIA3, PYHIN1, SRP72, EFTUD2, SLC4A2, PSME4, ARFGAP1, ITGAL,
SLC23A1, NEK8, MCTP1, MEX3D, KLF8, MRC2, BLTP3A, ZBTB8B, KLRK1, MAU2, KDM7A, DDN, MFHAS1, MUC4, JAM3, MBOAT1, ANKS4B, KLHL30, OR10A2, LRP2, HIBADH, ABL1, APOD, OR51H1, DIRAS1,
RNPS1, ITPRID2, TGFBI, PNLIP, PCDHA11, MAPKAPK3, KCNMB4, ATF7IP2, SPATA9, ZNF564, VTN, AKAP3, OBI1, PAF1, DCHS1, BICC1, TLE3, ERCC5, CATSPERB, CPZ, MAP3K5, HLA-B, RASGRF2, PTGS1, SYT5,
GCNA, TLE1, OGT, PCDHGA7, TRPM7, IMPG2, OLFM1, TSPYL4, LYPLA2, TOX3, PRDM1, PCDHGA12, ADAMTS7, LRRC15, HECTD1, OR3A1, TENM2, DTWD2, SKIL, CES3, LRRIQ1, MYOM3, ANKRD1, SYNJ1, ELL2,
SKP2, MYBBP1A, CEP85L, SGK1, DGKD, LMBR1, CASD1, F8, FAM171A1, KANK1, ATP6AP1, KRTAP10-6, SHROOM4, ZNF571, MCM3, TRAK2, RAB27B, TMEM40, USP24, ATAD3B, SLC12A2, GZMM, KIAA0586, PRAMEF10, RPL27,
SMARCA1, NCKIPSD, H2BC21, IBTK, BICD2, DPP8, MOCS2, DMXL2, POLE, UBXN7, OR4K17, ZFYVE27, OR2J3, ADCY7, RPGR, ABHD17B, MNMIP1, NCOA4, PIM2, CBLL1, GAL3ST2, AMER3, PAX8, RASSF5, PRPF31,
DPEP3, TCHH, FAM47B, GCAT, TRPM1, ZNF691, ATP5MGL, SLC4A3, LTB4R, PLEKHG1, RPUSD2, VPS13C, FEM1B, SOAT2, SMPD3, FAM184B, YIPF7, RPL3, UBN1, GTF3C3, ETF1, NCAPD2, COQ4, SEPTIN9, ADCY10,
NRP1, HRG, CDH6, RGPD2, KIF1A, GSTCD, DDX28, NUF2, FBXO46, FSIP2, KLHL34, SLC16A9, N4BP3, RTN2, CAPN7, WWP2, ZMAT5, SUDS3, CNTRL, SHPK, FAM111A, ZCCHC7, H3-5, SREBF2, LGI3,
TXNRD1, GALNT6, ITPKA, HEATR5A, MUC3A, ARR3, CREM, MRPL2, PAPPA, OSBPL7, APBB1, OMD, PTPRR, LRP1, FOXRED2, CAMSAP2, RABGEF1, COPS4, SGPP1, LRP12, PITPNM1, CATSPERG, SLX4, OR4D2, GAA
